autosomal recessive intellectual developmental disorder 14
Homo sapiens, Rat Genome Database disease ontology annotations

An autosomal recessive intellectual developmental disorder that has material basis in homozygous mutation in the TECR gene on chromosome 19p13.

Identifier: DOID:0081188
Synonyms: INTELLECTUAL DISABILITY, AUTOSOMAL RECESSIVE 14; mental retardation, autosomal recessive 14; MRT14; TECR-RELATED CONDITION
Parent terms: is a autosomal recessive intellectual developmental disorder
Evidence codes: IAGP association of genotype and phenotype

Genes annotated directly (1):
- TECR (trans-2,3-enoyl-CoA reductase): IAGP from ClinVar; IAGP from OMIM; IAGP from ClinVar PMID:25741868
